Organism: Pseudomonas aeruginosa PAO1
Source: Gene Ontology annotations
Aspect: biological process
Evidence codes: IBA biological aspect of ancestor; IEA electronic annotation

Genes annotated directly (2):
- hisS (histidine--tRNA ligase): involved in, IEA; IBA
- PA4939 (ATP phosphoribosyltransferase): involved in, IBA

GO term: histidyl-tRNA aminoacylation
The process of coupling histidine to histidyl-tRNA, catalyzed by histidyl-tRNA synthetase. The histidyl-tRNA synthetase is a class-II synthetase. The activated amino acid is transferred to the 3''-OH group of a histidine-accetping tRNA.
Identifier: GO:0006427
Parent terms: is a tRNA aminoacylation for protein translation
